Hypophosphaturia
Homo sapiens, Human Phenotype Ontology gene annotations

An abnormally decreased phosphate concentration in the urine.

Identifier: HP:0012365
Synonyms: Low urine phosphate levels
Parent terms: is a Abnormal urine phosphate concentration

Genes with this phenotype in their diseases (1):
- FAM20A (FAM20A golgi associated secretory pathway pseudokinase): Enamel-renal syndrome (ORPHA:1031, frequent)
